Organism: Homo sapiens
Source: miEAA, miRPathDB GO Biological process mature

microRNAs (1):
- hsa-miR-296-5p

microRNA set: dorsal aorta development
